PMC4227184 F10
Homo sapiens, Enrichr library PFOCR Pathways 2023

Study: PMC4227184
Set type: genes read from a pathway figure of a published paper
Resource: https://pfocr.wikipathways.org/

Genes (17):
- CAT (catalase)
- CS (citrate synthase)
- EGFR (epidermal growth factor receptor)
- HRAS (HRas proto-oncogene, GTPase)
- JUN (Jun proto-oncogene, AP-1 transcription factor subunit)
- MAP2K4 (mitogen-activated protein kinase kinase 4)
- MAP2K7 (mitogen-activated protein kinase kinase 7)
- MAP3K1 (mitogen-activated protein kinase kinase kinase 1)
- MMP1 (matrix metallopeptidase 1)
- MMP13 (matrix metallopeptidase 13)
- MMP1A
- MMP9 (matrix metallopeptidase 9)
- PAK1 (p21 (RAC1) activated kinase 1)
- PDPK1 (3-phosphoinositide dependent protein kinase 1)
- RAC1 (Rac family small GTPase 1)
- VAV1 (vav guanine nucleotide exchange factor 1)
- VCAM1 (vascular cell adhesion molecule 1)
